# Neuron, Embryonic brain

Organism: Mus musculus
Source: CellMarker 2.0
Tissue: Embryonic brain
Condition: normal

Marker genes (1):
- Sepsecs (Sep (O-phosphoserine) tRNA:Sec (selenocysteine) tRNA synthase): reported as SLA; experiment (PMID 30770253)

Cell Ontology: CL:0000540
Papers: Multimodal Single-Cell Analysis Reveals Physiological Maturation in the Developing Human Neocortex. Neuron 2019 (PMID 30770253)
